GLYCTK (Homo sapiens): relations recorded in curated interaction databases

GLYCTK interacts with ACTMAP (IntAct/BioGRID) [PMID 32296183]; ADAMTSL4 (IntAct/BioGRID) [PMID 32296183]; ANKRD53 (IntAct/BioGRID) [PMID 32296183]; ARMC5 (IntAct/BioGRID) [PMID 32296183]; ATP23 (IntAct/BioGRID) [PMID 32296183]; BAIAP2L2 (BioGRID) [PMID 32296183]; CALCOCO2 (IntAct/BioGRID) [PMID 25416956]; CEP70 (IntAct/BioGRID) [PMID 32296183]; DDX39A (BioGRID) [PMID 32393512]; DTX2 (IntAct/BioGRID) [PMID 25416956, 32296183]; EFHC2 (IntAct/BioGRID) [PMID 32296183]; GMPPB (IntAct/BioGRID) [PMID 32296183]; GOLGA2 (IntAct/BioGRID) [PMID 25416956, 32296183]; IHO1 (IntAct/BioGRID) [PMID 32296183]; KLHL12 (IntAct/BioGRID) [PMID 25416956]; KRT13 (IntAct/BioGRID) [PMID 32296183]; KRT15 (IntAct/BioGRID) [PMID 25416956]; KRT19 (IntAct/BioGRID) [PMID 32296183]; KRT34 (IntAct/BioGRID) [PMID 32296183]; KRT75 (IntAct/BioGRID) [PMID 32296183]; KRTAP19-5 (IntAct/BioGRID) [PMID 32296183]; KRTAP6-2 (IntAct/BioGRID) [PMID 32296183]; KRTAP6-3 (BioGRID) [PMID 32296183]; LZTS2 (IntAct/BioGRID) [PMID 32296183]; MAGED1 (IntAct/BioGRID) [PMID 32296183].
GLYCTK interacts with METTL15 (IntAct/BioGRID) [PMID 32296183]; METTL27 (IntAct/BioGRID) [PMID 32296183]; MGAT5B (BioGRID) [PMID 32296183]; MIS18A (IntAct/BioGRID) [PMID 32296183]; MORN3 (IntAct/BioGRID) [PMID 32296183]; NFKBID (IntAct/BioGRID) [PMID 32296183]; NOTO (IntAct/BioGRID) [PMID 32296183]; NT5C2 (IntAct/BioGRID) [PMID 32296183]; PFDN5 (IntAct/BioGRID) [PMID 32296183]; PICK1 (IntAct/BioGRID) [PMID 32296183]; PLAGL2 (IntAct/BioGRID) [PMID 32296183]; POMC (IntAct/BioGRID) [PMID 32296183]; PRDM14 (IntAct/BioGRID) [PMID 32296183]; PUDP (IntAct/BioGRID) [PMID 32296183]; RBCK1 (IntAct/BioGRID) [PMID 32296183]; RBPMS (IntAct/BioGRID) [PMID 25416956]; REL (IntAct/BioGRID) [PMID 25416956, 32296183]; SAXO1 (IntAct/BioGRID) [PMID 25416956]; SERTAD1 (IntAct/BioGRID) [PMID 32296183]; SMUG1 (IntAct/BioGRID) [PMID 32296183]; SNF8 (IntAct/BioGRID) [PMID 32296183]; SPAG8 (IntAct/BioGRID) [PMID 32296183]; SPRED1 (IntAct/BioGRID) [PMID 32296183]; STK33 (IntAct/BioGRID) [PMID 21988832]; TRIM27 (IntAct/BioGRID) [PMID 25416956].
GLYCTK interacts with TRIM42 (IntAct/BioGRID) [PMID 25416956]; TRIP13 (IntAct/BioGRID/HPRD) [PMID 16189514, 19060904, 25416956, 32296183]; TUBGCP4 (IntAct/BioGRID) [PMID 25416956]; UBP1 (IntAct/BioGRID) [PMID 21988832]; UFSP1 (IntAct/BioGRID) [PMID 32296183]; ZFP90 (IntAct/BioGRID) [PMID 32296183]; ZG16 (IntAct/BioGRID) [PMID 32296183]; ZIM2 (IntAct/BioGRID) [PMID 32296183]; ZNF620 (IntAct/BioGRID) [PMID 32296183]; ZNF688 (IntAct/BioGRID) [PMID 32296183]; ZNF785 (BioGRID) [PMID 32296183].